# p24 cargo receptor complex

Organism: Macaca mulatta
Source: Gene Ontology annotations
Aspect: cellular component
Evidence codes: IEA electronic annotation

A conserved, hetero-oligomeric (often tetrameric) cycling ER-Golgi protein complex that selectively recruits secretory cargo, especially GPI-anchored proteins, into COPII vesicles and helps maintain early secretory pathway organization. A functional p24 complex typically contains one member of each subfamily of p24 proteins, alpha, beta, gamma and delta.

Genes annotated directly: part of, IEA (9):
- TMED9 (transmembrane p24 trafficking protein 9)
- TMED5 (transmembrane p24 trafficking protein 5)
- TMED7 (transmembrane p24 trafficking protein 7)
- TMED10 (transmembrane p24 trafficking protein 10)
- TMED4 (transmembrane p24 trafficking protein 4)
- TMED1 (transmembrane p24 trafficking protein 1)
- TMED3 (transmembrane p24 trafficking protein 3)
- TMED2 (transmembrane p24 trafficking protein 2)
- TMED6 (transmembrane p24 trafficking protein 6)

Identifier: GO:7770070
Synonyms: p24 complex
Parent terms: is a cargo receptor complex
